ubiquinone biosynthetic process
Canis lupus familiaris, Gene Ontology annotations

The chemical reactions and pathways resulting in the formation of ubiquinone, a lipid-soluble electron-transporting coenzyme.

Identifier: GO:0006744
Synonyms: coenzyme Q biosynthesis; coenzyme Q biosynthetic process; ubiquinone anabolism; ubiquinone biosynthesis; ubiquinone formation; ubiquinone synthesis
Parent terms: is a ubiquinone metabolic process; is a quinone biosynthetic process
Aspect: biological process
Evidence codes: IBA biological aspect of ancestor; IEA electronic annotation

Genes annotated directly (3):
- NDUFA9 (NADH:ubiquinone oxidoreductase subunit A9): involved in, IBA
- PDSS2 (decaprenyl diphosphate synthase subunit 2): involved in, IEA
- UBIAD1 (UbiA prenyltransferase domain containing 1): involved in, IEA

Genes annotated directly: involved in, IEA; IBA (5):
COQ6, COQ3, COQ9, COQ7, COQ4

Genes annotated directly: involved in, IBA; IEA (4):
COQ2, COQ5, COQ8A, PDSS1
